pons (part 1 of 4)
Mus musculus, Alliance of Genome Resources curated wild-type expression

Identifier: EMAPA:17563
Parent terms: part of metencephalon basal plate
Child terms with annotated genes: pons mantle layer (714); pons marginal layer (32); pons ventricular layer (397); abducens nucleus (6); cochlear nucleus (64); facial nucleus (92); laterodorsal tegmental nucleus (5); locus coeruleus (47); nucleus of trapezoid body (16); parabrachial nucleus (15); peduncular pontine nucleus (6); pontine nucleus (82); superior olivary nucleus (28); trigeminal nucleus (84); ventral tegmental nucleus (3); median sulcus (1); nucleus incertus (5)
Aspect: anatomical structure
Further genes annotated only to more specific terms: 852

Genes expressed here (1709):
- Atp6v1b2: (TS22, RNA in situ) PMID:14681479
- Mtmr7: (TS22, RNA in situ) PMID:14681479
- St6galnac4: (TS22, RNA in situ) PMID:14681479
- Hspb7: (TS22, RNA in situ) PMID:14681479
- Otx2: (TS22, RNA in situ) PMID:14681479
- Phb2: (TS22, RNA in situ) PMID:14681479
- Fzd10: (TS22, RNA in situ) PMID:14681479
- Acsl4: (TS22, RNA in situ) PMID:14681479
- Pygb: (TS22, RNA in situ) PMID:14681479
- Hmgcll1: (TS22, RNA in situ) PMID:14681479
- Fez1: (TS28, western) PMID:18647754
- Lhx1: (TS22, RNA in situ) PMID:17953485; (TS22, RNA in situ) PMID:14681479
- Sv2b: (TS22, RNA in situ) PMID:14681479
- Sfrp1: (TS22, RNA in situ) PMID:14681479
- Kcnh7: (TS28, RNA in situ) PMID:14643686; (TS28, RNase protection) PMID:14643686; 1 more
- Plcd3: (TS22, RNA in situ) PMID:14681479
- Hsd3b1: (TS22, RNA in situ) PMID:14681479
- Son: (TS22, RNA in situ) PMID:14681479
- Crabp2: (TS22, RNA in situ) PMID:1333403
- Neil3: (TS26, RT-PCR) PMID:19426544; (TS28, RT-PCR) PMID:19426544; 1 more
- Slc6a15: (TS23, RNA in situ) PMID:21267068
- Sema7a: (TS22, RNA in situ) PMID:14681479
- Grp: (TS22, RNA in situ) PMID:14681479
- Lhx4: (TS22, RNA in situ) PMID:14681479
- Tle4: (TS20, immunohistochemistry) PMID:9572356
- Gbgt1: (TS22, RNA in situ) PMID:14681479
- Fzd1: (TS20, RNA in situ) PMID:17582687; (TS22, RNA in situ) PMID:14681479
- Sox5: (TS22, RNA in situ) PMID:14681479
- Dazap1: (TS22, RNA in situ) PMID:14681479
- Prkacb: (TS22, RNA in situ) PMID:14681479
- Tmem132e: (TS23, RNA in situ) PMID:21267068
- Hipk2: (TS22, RNA in situ) PMID:14681479
- Aldh3a2: (TS22, RNA in situ) PMID:14681479
- Eci2: (TS22, RNA in situ) PMID:14681479
- Tbx10: (TS28, knock-in reporter) PMID:20162674; (TS27, knock-in reporter) PMID:20162674; 1 more
- Usp8: (TS20, immunohistochemistry) PMID:20633544
- Enpp2 (ectonucleotide pyrophosphatase/phosphodiesterase 2): (TS22, RNA in situ) PMID:14681479
- Gcnt2: (TS22, RNA in situ) PMID:14681479
- Ctcfl (CCCTC-binding factor like): (TS22, RNA in situ) PMID:14681479
- Nrsn1: (TS28, western) PMID:16527258
- Tmem50b: (TS22, RNA in situ) PMID:14681479
- Fh1: (TS22, RNA in situ) PMID:17626619; (TS22, RNA in situ) PMID:14681479
- Svop: (TS22, RNA in situ) PMID:14681479
- Ctsa: (TS22, RNA in situ) PMID:14681479
- Cnot6: (TS22, RNA in situ) PMID:14681479; (TS28, western) PMID:21741365
- Tm7sf3: (TS22, RNA in situ) PMID:14681479
- Ckb: (TS22, RNA in situ) PMID:14681479
- Ddo: (TS22, RNA in situ) PMID:14681479; (TS28, RNA in situ) PMID:26961959
- Cp: (TS22, RNA in situ) PMID:14681479
- Otx1: (TS22, RNA in situ) PMID:14681479; (TS22, RNA in situ) PMID:17953485
- Slc30a3: (TS23, RNA in situ) PMID:21267068
- Slc24a3: (TS23, RNA in situ) PMID:21267068
- Ahi1 (Abelson helper integration site 1): (TS28, immunohistochemistry) PMID:18785627
- B3gnt5: (TS25, RNA in situ) PMID:11384981
- Grin1: (TS22, RNA in situ) PMID:17953485; (TS22, RNA in situ) PMID:14681479
- Cbx5: (TS22, RNA in situ) PMID:14681479
- Atp5pf: (TS22, RNA in situ) PMID:14681479
- Gabre: (TS22, RNA in situ) PMID:14681479
- Smarca4: (TS22, RNA in situ) PMID:14681479
- Tenm2: (TS22, RNA in situ) PMID:17953485; (TS22, RNA in situ) PMID:14681479
- Taf3: (TS22, RNA in situ) PMID:14681479
- Pou3f1: (TS22, RNA in situ) PMID:14681479
- Flot1: (TS22, RNA in situ) PMID:14681479
- Pla2g4e (phospholipase A2, group IVE): (TS22, RNA in situ) PMID:14681479
- Rgmb: (TS22, RNA in situ) PMID:15053976; (TS22, RNA in situ) PMID:14985445
- Nrip1: (TS22, RNA in situ) PMID:14681479
- Qrfprl: (TS22, RNA in situ) PMID:14681479
- Gm20186: (TS22, RNA in situ) PMID:14681479
- Phox2a: (TS21, immunohistochemistry) PMID:8922421; (TS20, RNA in situ) PMID:32094113; 2 more
- Homer1: (TS22, RNA in situ) PMID:14681479
- Dennd6b: (TS23, RNA in situ) PMID:21267068
- L3mbtl1: (TS22, RNA in situ) PMID:14681479
- Mtus2: (TS23, RNA in situ) PMID:21267068
- Ckap2l: (TS28, immunohistochemistry) PMID:24260314
- Slc17a8: (TS23, RNA in situ) PMID:21267068
- Sucla2: (TS22, RNA in situ) PMID:14681479; (TS22, RNA in situ) PMID:17626619
- Spi1: (TS22, RNA in situ) PMID:14681479
- Shroom1: (TS22, RNA in situ) PMID:14681479
- Lancl1: (TS22, RNA in situ) PMID:14681479
- Aff2: (TS22, RNA in situ) PMID:14681479
- Slc17a6: (TS23, RNA in situ) PMID:21267068
- Mylip: (TS22, RNA in situ) PMID:14681479
- Mocs2: (TS28, knock-in reporter) PMID:27138983
- Csnk2a1: (TS22, RNA in situ) PMID:14681479
- Papola: (TS22, RNA in situ) PMID:14681479
- Agl: (TS22, RNA in situ) PMID:14681479
- Hgd (homogentisate 1, 2-dioxygenase): (TS22, RNA in situ) PMID:14681479
- Ntm: (TS22, RNA in situ) PMID:14681479
- Foxe3 (forkhead box E3): (TS22, RNA in situ) PMID:14681479
- Ess2: (TS23, RNA in situ) PMID:21267068; (TS22, RNA in situ) PMID:9499415; 2 more
- Abca1: (TS22, RNA in situ) PMID:14681479
- Erg: (TS22, RNA in situ) PMID:14681479
- Wnt4: (TS22, RNA in situ) PMID:14681479
- Sparc: (TS28, immunohistochemistry) PMID:18366138
- Smad5: (TS22, RNA in situ) PMID:14681479
- Oprm1: (TS21, RNA in situ) PMID:9502813; (TS25, RNA in situ) PMID:9502813; 1 more
- Acat2: (TS22, RNA in situ) PMID:14681479
- Gnai2: (TS22, RNA in situ) PMID:14681479
- Gadd45g: (TS22, RNA in situ) PMID:14681479
- Pou3f4: (TS22, RNA in situ) PMID:14681479; (TS22, RNA in situ) PMID:17953485
- Setd5: (TS22, RNA in situ) PMID:14681479
- Lars1: (TS22, RNA in situ) PMID:14681479
- Phc1: (TS22, RNA in situ) PMID:14681479
- Ca10 (carbonic anhydrase 10): (TS22, RNA in situ) PMID:14681479
- Htra1: (TS23, RT-PCR) PMID:15557215
- Nars1: (TS22, RNA in situ) PMID:14681479
- Six2: (TS22, RNA in situ) PMID:14681479
- Hkdc1: (TS23, RNA in situ) PMID:21267068
- Pcdh17: (TS22, RNA in situ) PMID:14681479
- Tk1: (TS22, RNA in situ) PMID:14681479
- Insm1: (TS22, RNA in situ) PMID:14681479
- Adat1: (TS22, RNA in situ) PMID:14681479
- Pgghg: (TS22, RNA in situ) PMID:14681479
- Snhg8: (TS22, RNA in situ) PMID:14681479
- Dmbx1: (TS22, RNA in situ) PMID:17953485; (TS22, RNA in situ) PMID:14681479
- Dcps: (TS23, RNA in situ) PMID:21267068
- Ezr: (TS22, RNA in situ) PMID:14681479
- B3gnt2: (TS22, RNA in situ) PMID:14681479
- Mthfd2: (TS22, RNA in situ) PMID:14681479
- Arnt: (TS23, RNA in situ) PMID:12502753; (TS21, RNA in situ) PMID:12502753; 1 more
- Adcy1: (TS22, RNA in situ) PMID:14681479; (TS28, RNA in situ) PMID:16615126; 1 more
- Plk2: (TS22, RNA in situ) PMID:14681479
- Sorcs1: (TS21, RNA in situ) PMID:11201086
- Epha7: (TS22, RNA in situ) PMID:14681479
- Tgm3: (TS22, RNA in situ) PMID:14681479
- Calu: (TS28, immunohistochemistry) PMID:22178608; (TS22, RNA in situ) PMID:22178608; 3 more
- Lhx3: (TS26, RNA in situ) PMID:7811383; (TS22, RNA in situ) PMID:14681479
- Slc9a1: (TS22, RNA in situ) PMID:14681479
- Kcnip2: (TS28, RT-PCR) PMID:16112838; (TS22, RNA in situ) PMID:14681479
- Adcy7: (TS22, RNA in situ) PMID:14681479; (TS28, northern) PMID:9060410; 1 more
- Pink1: (TS22, RNA in situ) PMID:14681479
- Pomt2: (TS22, RNA in situ) PMID:14681479
- Fgf13: (TS22, RNA in situ) PMID:16123981; (TS22, RNA in situ) PMID:14681479
- Slc16a14: (TS22, RNA in situ) PMID:14681479; (TS23, RNA in situ) PMID:21267068
- Pip4k2a: (TS22, RNA in situ) PMID:14681479
- Polr1b: (TS22, RNA in situ) PMID:14681479
- Acadl: (TS22, RNA in situ) PMID:14681479
- Sbk1: (TS22, RNA in situ) PMID:14681479
- Add2: (TS23, RNA in situ) PMID:21267068
- Galnt1: (TS22, RNA in situ) PMID:14681479
- Dab1: (TS22, RNA in situ) PMID:14681479
- Slc1a3: (TS23, RNA in situ) PMID:8601800; (TS23, RNA in situ) PMID:21267068; 2 more
- Mccc1: (TS22, RNA in situ) PMID:14681479
- Mvk: (TS22, RNA in situ) PMID:14681479
- Gsn: (TS22, RNA in situ) PMID:14681479
- Slitrk1: (TS28, western) PMID:18794888
- Arhgap11a: (TS22, RNA in situ) PMID:14681479
- Pura: (TS22, RNA in situ) PMID:14681479; (TS28, immunohistochemistry) PMID:18413649
- Cux1: (TS22, RNA in situ) PMID:14681479
- Degs1: (TS22, RNA in situ) PMID:14681479
- Slc8a1: (TS22, RNA in situ) PMID:14681479; (TS23, RNA in situ) PMID:21267068
- Dkk4: (TS22, RNA in situ) PMID:14681479
- Zc4h2: (TS24, immunohistochemistry) PMID:32094113; (TS20, immunohistochemistry) PMID:32094113
- Atm: (TS22, RNA in situ) PMID:14681479
- Npl: (TS22, RNA in situ) PMID:14681479
- Aurkaip1: (TS22, RNA in situ) PMID:14681479
- Pak4: (TS22, RNA in situ) PMID:14681479
- Pafah1b2: (TS22, RNA in situ) PMID:14681479
- Apobec3: (TS22, RNA in situ) PMID:14681479
- Uqcrh: (TS22, RNA in situ) PMID:14681479
- Pphln1: (TS28, knock-in reporter) PMID:19621438
- Nampt: (TS22, RNA in situ) PMID:14681479
- Cops2: (TS22, RNA in situ) PMID:14681479
- Slc44a5: (TS23, RNA in situ) PMID:21267068
- Pomc: (TS21, RNA in situ) PMID:29316344
- Enc1: (TS22, RNA in situ) PMID:14681479
- Gfap: (TS28, immunohistochemistry) PMID:11809720; (TS22, RNA in situ) PMID:14681479
- Gstm1: (TS22, RNA in situ) PMID:14681479
- Cdh8: (TS22, RNA in situ) PMID:17953485; (TS22, RNA in situ) PMID:14681479; 4 more
- Neurod4: (TS22, RNA in situ) PMID:17953485; (TS22, RNA in situ) PMID:14681479
- Bdnf: (TS22, RNA in situ) PMID:17953485; (TS22, RNA in situ) PMID:14681479
- Grik2: (TS23, RNA in situ) PMID:21267068
- Actc1: (TS22, RNA in situ) PMID:14681479
- Rev3l: (TS22, RNA in situ) PMID:14681479
- Neurog2 (neurogenin 2): (TS22, RNA in situ) PMID:17953485; (TS22, RNA in situ) PMID:14681479
- Zap70 (zeta-chain (TCR) associated protein kinase): (TS28, RNA in situ) PMID:7553892
- Nkx2-1: (TS22, RNA in situ) PMID:14681479
- Lamc1: (TS22, RNA in situ) PMID:14681479
- Nt5m: (TS22, RNA in situ) PMID:14681479
- Eno1: (TS22, RNA in situ) PMID:14681479; (TS22, RNA in situ) PMID:17626619
- Rbfox1: (TS20, RNA in situ) PMID:21346316
- Zfpm2: (TS21, RNA in situ) PMID:10330188; (TS23, RNA in situ) PMID:10330188
- Lrrc3: (TS22, RNA in situ) PMID:14681479
- Bach1: (TS22, RNA in situ) PMID:14681479
- Bcl11a: (TS28, knock-in reporter) PMID:27453576; (TS22, RNA in situ) PMID:15465497
- Brs3: (TS23, RNA in situ) PMID:21267068
- Fgf10: (TS22, RNA in situ) PMID:14681479; (TS22, RNA in situ) PMID:16123981
- Chd2: (TS27, RNA in situ) PMID:30277262; (TS22, RNA in situ) PMID:14681479
- Slc38a10: (TS22, RNA in situ) PMID:14681479
- E2f6: (TS22, RNA in situ) PMID:14681479
- Hprt1: (TS22, RNA in situ) PMID:14681479
- Abca2: (TS23, RT-PCR) PMID:22860215; (TS28, RT-PCR) PMID:22860215; 1 more
- Idh3b: (TS22, RNA in situ) PMID:14681479; (TS22, RNA in situ) PMID:17626619
- Itgb5: (TS22, RNA in situ) PMID:8821033
- Lpcat3: (TS22, RNA in situ) PMID:14681479
- Rnf149: (TS22, RNA in situ) PMID:14681479
- Marcks: (TS25, immunohistochemistry) PMID:12888215
- Pip5k1c: (TS22, RNA in situ) PMID:14681479
- Entpd1: (TS22, RNA in situ) PMID:14681479
- Pde4b: (TS22, RNA in situ) PMID:14681479
- Mdk: (TS22, RNA in situ) PMID:14681479
- Irx3: (TS20, RNA in situ) PMID:11335133; (TS22, RNA in situ) PMID:14681479
- Phyh: (TS22, RNA in situ) PMID:14681479
- Acaca: (TS22, RNA in situ) PMID:14681479
- Slco3a1: (TS23, RNA in situ) PMID:21267068
- Slc32a1: (TS23, RNA in situ) PMID:21267068; (TS22, RNA in situ) PMID:14681479
- Csnk2a2: (TS22, RNA in situ) PMID:14681479
- Aff3: (TS22, RNA in situ) PMID:14681479
- Penk: (TS22, RNA in situ) PMID:14681479
- Kdm5c: (TS27, RT-PCR) PMID:31691806
- Stam2: (TS24, knock-in reporter) PMID:22143071; (TS24, RNA in situ) PMID:22143071; 5 more
- Melk: (TS22, RNA in situ) PMID:14681479
- Crb1: (TS22, RNA in situ) PMID:14681479
- Copg1: (TS22, RNA in situ) PMID:14681479
- Slc13a1: (TS22, RNA in situ) PMID:14681479
- Cnr1: (TS22, RNA in situ) PMID:14681479
- Fam114a2: (TS22, RNA in situ) PMID:14681479
- B4galnt1 (beta-1,4-N-acetyl-galactosaminyl transferase 1): (TS22, RNA in situ) PMID:14681479
- Polr2l: (TS22, RNA in situ) PMID:14681479
- Arhgap5: (TS22, RNA in situ) PMID:14681479; (TS22, RNA in situ) PMID:17953485
- Mpl: (TS26, immunohistochemistry) PMID:20667107; (TS28, immunohistochemistry) PMID:20667107; 1 more
- Kcnip1: (TS28, RT-PCR) PMID:16112838
- Sema6a (sema domain, transmembrane domain (TM), and cytoplasmic domain, (semaphorin) 6A): (TS24, RNA in situ) PMID:9204478; (TS27, immunohistochemistry) PMID:19063725
- Gpld1: (TS22, RNA in situ) PMID:14681479
- Cnot6l: (TS28, western) PMID:21741365
- Slc2a12: (TS23, RNA in situ) PMID:21267068; (TS22, RNA in situ) PMID:14681479
- Galnt10: (TS22, RNA in situ) PMID:14681479
- Mdh2: (TS22, RNA in situ) PMID:14681479; (TS22, RNA in situ) PMID:17626619
- Slc38a7: (TS22, RNA in situ) PMID:14681479
- Draxin: (TS23, RNA in situ) PMID:21267068
- Cox4i2: (TS22, RNA in situ) PMID:14681479
- Id3: (TS20, RNA in situ) PMID:7547505
- Ctnna1: (TS22, RNA in situ) PMID:14681479
- Ftcd (formiminotransferase cyclodeaminase): (TS22, RNA in situ) PMID:14681479
- Mtpn: (TS22, RNA in situ) PMID:14681479
- Kcnh2: (TS28, RNA in situ) PMID:14643686; (TS21, RNA in situ) PMID:14643686; 1 more
- Hap1: (TS22, RNA in situ) PMID:14681479
- Tango2: (TS21, RNA in situ) PMID:8268909
- Bak1: (TS28, RNase protection) PMID:11278671
- Trit1: (TS22, RNA in situ) PMID:14681479
- Idh3a: (TS22, RNA in situ) PMID:17626619; (TS22, RNA in situ) PMID:14681479
- Slc20a1: (TS23, RNA in situ) PMID:21267068; (TS22, RNA in situ) PMID:14681479
- Vsx2: (TS21, RNA in situ) PMID:7914735; (TS28, northern) PMID:7914735; 1 more
- Ddx3x: (TS22, RNA in situ) PMID:14681479
- Ehmt2: (TS22, RNA in situ) PMID:14681479
- Ephb1: (TS22, RNA in situ) PMID:14681479
- Atp6v1d: (TS22, RNA in situ) PMID:14681479
- Mtcl3: (TS22, RNA in situ) PMID:14681479
- Ugt1a6a: (TS22, RNA in situ) PMID:14681479
- Ndel1: (TS22, RNA in situ) PMID:14681479
- Gmpr2: (TS22, RNA in situ) PMID:14681479
- Inpp1: (TS22, RNA in situ) PMID:14681479
- Nfkb1: (TS22, RNA in situ) PMID:14681479
- Hnf1b: (TS22, RNA in situ) PMID:14681479
- Uros: (TS22, RNA in situ) PMID:14681479
- Slc35b4: (TS22, RNA in situ) PMID:14681479
- Gch1: (TS22, RNA in situ) PMID:14681479
- Idi1: (TS22, RNA in situ) PMID:14681479
- Fzd4: (TS22, RNA in situ) PMID:14681479
- Galntl6: (TS22, RNA in situ) PMID:14681479
- Hsd3b8: (TS22, RNA in situ) PMID:14681479
- Chrnb4: (TS22, RNA in situ) PMID:17953485; (TS22, RNA in situ) PMID:14681479
- Fgf12: (TS22, RNA in situ) PMID:16123981; (TS22, RNA in situ) PMID:14681479
- Ache: (TS22, RNA in situ) PMID:14681479
- Lipg: (TS22, RNA in situ) PMID:14681479
- Efna1: (TS22, RNA in situ) PMID:14681479
- Drd1: (TS22, RNA in situ) PMID:14681479
- Plcb1: (TS22, RNA in situ) PMID:14681479
- Eomes: (TS22, RNA in situ) PMID:10407135
- Lhx2: (TS22, RNA in situ) PMID:14681479; (TS22, RNA in situ) PMID:17953485
- Atp6v0c: (TS22, RNA in situ) PMID:14681479
- Hadha (hydroxyacyl-CoA dehydrogenase trifunctional multienzyme complex subunit alpha): (TS22, RNA in situ) PMID:14681479
- Cops5: (TS24, RNA in situ) PMID:15183309; (TS21, RNA in situ) PMID:15183309; 1 more
- B4gat1: (TS22, RNA in situ) PMID:14681479
- Por: (TS22, RNA in situ) PMID:14681479
- Col18a1 (collagen, type XVIII, alpha 1): (TS22, RNA in situ) PMID:14681479
- Gpx1: (TS22, RNA in situ) PMID:14681479
- Sv2a: (TS22, RNA in situ) PMID:14681479; (TS22, immunohistochemistry) PMID:23937191; 2 more
- Cmas (cytidine monophospho-N-acetylneuraminic acid synthetase): (TS22, RNA in situ) PMID:14681479
- Zfhx2os: (TS24, RNA in situ) PMID:16257534; (TS24, knock-in reporter) PMID:16257534
- Gmps: (TS22, RNA in situ) PMID:14681479
- Kcnh6: (TS28, RNA in situ) PMID:14643686; (TS21, RNA in situ) PMID:14643686; 1 more
- Mapk1: (TS22, RNA in situ) PMID:14681479
- Chst15: (TS22, RNA in situ) PMID:14681479
- Pnp: (TS22, RNA in situ) PMID:14681479
- Igf2: (TS22, RNA in situ) PMID:14681479
- Vps13b: (TS28, RT-PCR) PMID:37573958
- Dag1: (TS24, immunohistochemistry) PMID:15351499
- Bdh1: (TS22, RNA in situ) PMID:14681479
- Dpysl2: (TS22, RNA in situ) PMID:14681479; (TS24, immunohistochemistry) PMID:9555025
- Slc17a5: (TS21, immunohistochemistry) PMID:16023578
- Inpp4b: (TS22, RNA in situ) PMID:14681479
- Syt10 (synaptotagmin X): (TS22, RNA in situ) PMID:14681479
- Snx30: (TS22, RNA in situ) PMID:14681479
- H13: (TS23, RNA in situ) PMID:24063864; (TS20, RNA in situ) PMID:24063864
- Pdhb: (TS22, RNA in situ) PMID:14681479
- Calm1: (TS22, RNA in situ) PMID:14681479; (TS22, RNA in situ) PMID:25519244; 1 more
- Slc18a3: (TS23, RNA in situ) PMID:21267068
- Tab2: (TS22, RNA in situ) PMID:14681479
- Kars1: (TS22, RNA in situ) PMID:14681479
- Pfkfb2: (TS22, RNA in situ) PMID:14681479
- Trpm2: (TS22, RNA in situ) PMID:14681479
- Aass (aminoadipate-semialdehyde synthase): (TS22, RNA in situ) PMID:14681479
- Gli3: (TS21, RNA in situ) PMID:1289066; (TS22, RNA in situ) PMID:34767969; 1 more
- Kcnb2: (TS20, RNA in situ) PMID:20015959
- Ndufs4: (TS22, RNA in situ) PMID:14681479
- Hexb: (TS22, RNA in situ) PMID:14681479
- Epha4: (TS27, immunohistochemistry) PMID:14516691; (TS28, immunohistochemistry) PMID:14516691; 2 more
- Fgfr1: (TS22, RNA in situ) PMID:16123981; (TS22, RNA in situ) PMID:14681479
- Kif5a: (TS22, RNA in situ) PMID:14681479
- Ring1: (TS21, RNA in situ) PMID:16786585
- Sox4 (SRY (sex determining region Y)-box 4): (TS22, RNA in situ) PMID:14681479
- Dpf2: (TS22, RNA in situ) PMID:14681479
- Btg3: (TS22, RNA in situ) PMID:14681479
- Tspan5: (TS27, RNA in situ) PMID:11472858
- Chsy1: (TS22, RNA in situ) PMID:14681479
- Wdr45: (TS28, western) PMID:34799629
- Bpnt2: (TS26, knock-in reporter) PMID:18695242
- Bambi: (TS22, RNA in situ) PMID:14681479
- Asns: (TS22, RNA in situ) PMID:14681479
- Os9: (TS22, RNA in situ) PMID:14681479
- Rtn2: (TS28, RNA in situ) PMID:14664809; (TS22, RNA in situ) PMID:14681479
- Crabp1: (TS22, RNA in situ) PMID:1333403; (TS22, RNA in situ) PMID:14681479
- Cdh9 (cadherin 9): (TS22, RNA in situ) PMID:14681479
- Gsc2: (TS23, RNA in situ) PMID:9700206; (TS22, RNA in situ) PMID:9499415; 3 more
- Neurod1: (TS22, RNA in situ) PMID:14681479; (TS22, RNA in situ) PMID:17953485
- Mxd1 (MAX dimerization protein 1): (TS22, RNA in situ) PMID:14681479
- Slc6a8 (solute carrier family 6 (neurotransmitter transporter, creatine), member 8): (TS22, RNA in situ) PMID:14681479
- Prrx2: (TS22, RNA in situ) PMID:14681479
- Acot1: (TS22, RNA in situ) PMID:14681479
- Adcyap1: (TS28, knock-in reporter) PMID:25071457
- Nme6: (TS22, RNA in situ) PMID:14681479
- Lrig1: (TS22, RNA in situ) PMID:14681479
- Bcat1: (TS24, RNA in situ) PMID:17150414; (TS22, RNA in situ) PMID:14681479; 1 more
- Cpz: (TS22, RNA in situ) PMID:14681479
- Mllt3: (TS24, RNA in situ) PMID:19000783; (TS21, knock-in reporter) PMID:19000783
- Tcf12: (TS22, RNA in situ) PMID:14681479; (TS22, RNA in situ) PMID:10548422; 1 more
- Mgst1: (TS22, RNA in situ) PMID:14681479
- Ca15: (TS22, RNA in situ) PMID:14681479; (TS22, RNA in situ) PMID:17626619
- Mlycd: (TS22, RNA in situ) PMID:14681479
- Kif5b: (TS22, RNA in situ) PMID:14681479
- Scaf4: (TS22, RNA in situ) PMID:14681479
- Efna5: (TS22, immunohistochemistry) PMID:19576892; (TS26, immunohistochemistry) PMID:20738842; 2 more
- Ryk: (TS22, RNA in situ) PMID:14681479
- Sox8: (TS22, knock-in reporter) PMID:11564878
- Ctnnd2: (TS26, RNA in situ) PMID:10753311
- Hoxd11: (TS22, RNA in situ) PMID:14681479
- Bmal1: (TS28, western) PMID:41501308
- Scg5: (TS28, RNA in situ) PMID:7824189
- Syt6: (TS22, RNA in situ) PMID:14681479; (TS22, RNA in situ) PMID:17953485
- Pcyt1b: (TS22, RNA in situ) PMID:14681479; (TS26, RT-PCR) PMID:12842190; 1 more
- Dlk1: (TS22, RNA in situ) PMID:14681479
- Gap43 (growth associated protein 43): (TS20, RNA in situ) PMID:12106019; (TS20, immunohistochemistry) PMID:12106019; 6 more
- Aldoc: (TS22, RNA in situ) PMID:17626619; (TS22, RNA in situ) PMID:14681479
- Slc15a2: (TS22, RNA in situ) PMID:14681479; (TS23, RNA in situ) PMID:21267068
- Oip5os1: (TS28, RT-PCR) PMID:29887379
- Grik1 (glutamate receptor, ionotropic, kainate 1): (TS22, RNA in situ) PMID:14681479
- Gpam: (TS22, RNA in situ) PMID:14681479
- Rpp25: (TS22, RNA in situ) PMID:14681479
- Inka2: (TS24, RNA in situ) PMID:26292052
- Id2: (TS24, RNA in situ) PMID:7637581
- Fads1: (TS22, RNA in situ) PMID:14681479
- Pcdha: (TS22, RNA in situ) PMID:14681479
- Idh3g: (TS22, RNA in situ) PMID:14681479; (TS22, RNA in situ) PMID:17626619
- Vtn: (TS26, RNA in situ) PMID:7544171
- Ptgs1: (TS22, RNA in situ) PMID:14681479
- Atp6v1g2: (TS22, RNA in situ) PMID:14681479
- Hecw1: (TS22, RNA in situ) PMID:14681479
- Stat3: (TS20, immunohistochemistry) PMID:15366002
- Atoh1: (TS26, knock-in reporter) PMID:16202707; (TS24, knock-in reporter) PMID:16202707; 3 more
- Tfap2e: (TS22, RNA in situ) PMID:15305293
- Plxnb1 (plexin B1): (TS22, RNA in situ) PMID:14681479
- Il33: (TS28, immunohistochemistry) PMID:24076135; (TS27, immunohistochemistry) PMID:24076135
- Slc18a2: (TS22, RNA in situ) PMID:14681479; (TS23, RNA in situ) PMID:21267068
- Slc41a3: (TS22, RNA in situ) PMID:14681479
- Eno3: (TS22, RNA in situ) PMID:17626619; (TS22, RNA in situ) PMID:14681479
- Ccn1: (TS22, RNA in situ) PMID:14681479
- Psap: (TS22, RNA in situ) PMID:14681479
- Tsc22d1: (TS22, RNA in situ) PMID:14681479
- Dlk2: (TS24, RNA in situ) PMID:30888503
- Pde7a: (TS22, RNA in situ) PMID:14681479
- Cmklr2: (TS28, RT-PCR) PMID:24589776
- Hoxa2: (TS22, RNA in situ) PMID:14681479
- Gprin1 (G protein-regulated inducer of neurite outgrowth 1): (TS27, RNA in situ) PMID:18729205; (TS25, RNA in situ) PMID:18729205; 1 more
- Clock: (TS28, western) PMID:41501308
- Ywhah: (TS22, RNA in situ) PMID:14681479
- Esrrg: (TS26, RNA in situ) PMID:11025225
- Amer3: (TS22, RNA in situ) PMID:20503382
- Slc22a3: (TS23, RNA in situ) PMID:21267068; (TS28, RNA in situ) PMID:25642596
- Ugt1a6b: (TS22, RNA in situ) PMID:14681479
- Cnot8: (TS28, western) PMID:21741365
- Rpp14: (TS22, RNA in situ) PMID:14681479
- Cdo1 (cysteine dioxygenase 1, cytosolic): (TS22, RNA in situ) PMID:14681479
- Fev: (TS22, RNA in situ) PMID:14681479
- Nfia: (TS24, RNA in situ) PMID:9056636; (TS22, RNA in situ) PMID:14681479
- Slc19a1 (solute carrier family 19 (folate transporter), member 1): (TS22, RNA in situ) PMID:14681479
- Carns1: (TS22, RNA in situ) PMID:14681479
- Qpct (glutaminyl-peptide cyclotransferase (glutaminyl cyclase)): (TS22, RNA in situ) PMID:14681479
- Mtmr1: (TS22, RNA in situ) PMID:14681479
- Nedd8: (TS21, RNA in situ) PMID:15183309; (TS24, RNA in situ) PMID:15183309
- Atxn1: (TS28, RNA in situ) PMID:8789437
- Zeb2 (zinc finger E-box binding homeobox 2): (TS22, RNA in situ) PMID:14681479
- Lrrtm1 (leucine rich repeat transmembrane neuronal 1): (TS28, RNA in situ) PMID:12676565
- Man1a: (TS22, RNA in situ) PMID:14681479
- Slco5a1: (TS23, RNA in situ) PMID:21267068
- Mif: (TS22, RNA in situ) PMID:14681479
- Mafb: (TS22, RNA in situ) PMID:14681479
- Suclg2 (succinate-Coenzyme A ligase, GDP-forming, beta subunit): (TS22, RNA in situ) PMID:14681479; (TS22, RNA in situ) PMID:17626619
- Zic2: (TS24, RNA in situ) PMID:11756505
- St6galnac3: (TS22, RNA in situ) PMID:14681479
- Mcm7: (TS22, RNA in situ) PMID:14681479
- Gpd2: (TS22, RNA in situ) PMID:14681479
- Nfe2l2: (TS22, RNA in situ) PMID:14681479
- Naip1: (TS21, RNA in situ) PMID:11930148
- Pi4ka: (TS22, RNA in situ) PMID:14681479
- Nme1: (TS22, RNA in situ) PMID:14681479; (TS27, RNA in situ) PMID:17033939
- Tacr1: (TS22, RNA in situ) PMID:14681479
- Med14: (TS22, RNA in situ) PMID:14681479
- Olig1: (TS22, RNA in situ) PMID:10719889
- Lalba: (TS22, RNA in situ) PMID:14681479
- Spdef: (TS22, RNA in situ) PMID:14681479
- Odc1: (TS22, RNA in situ) PMID:14681479
- Slc39a12 (solute carrier family 39 (zinc transporter), member 12): (TS22, RNA in situ) PMID:14681479
- Kpna2: (TS22, RNA in situ) PMID:14681479
- Macroh2a1: (TS22, RNA in situ) PMID:14681479
- En1: (TS25, RNA in situ) PMID:2907320; (TS20, RNA in situ) PMID:2907320; 6 more
